# Machado-Joseph disease

Organism: Danio rerio
Source: Alliance of Genome Resources disease annotations
Evidence codes: IEA electronic annotation

An autosomal dominant cerebellar ataxia that is characterized by slow degeneration of the hindbrain and has material basis in expansion of CAG triplet repeats (glutamine) in the ATXN3 gene.

Associated genes (7):
- becn1 (beclin 1, autophagy related): marker via orthology, IEA based on BECN1 (Hsa)
- gfpt1 (glutamine--fructose-6-phosphate transaminase 1): implicated via orthology, IEA based on gfat-1 (Cel)
- gfpt2 (glutamine--fructose-6-phosphate transaminase 2): implicated via orthology, IEA based on gfat-1 (Cel)
- slc18a2 (solute carrier family 18 member 2): marker via orthology, IEA based on Slc18a2 (Rno)
- atxn3 (ataxin 3): implicated via orthology, IEA based on ATXN3 (Hsa)
- th (tyrosine hydroxylase): marker via orthology, IEA based on Th (Rno)
- s100b (S100 calcium binding protein, beta (neural)): marker via orthology, IEA based on S100B (Hsa)

Identifier: DOID:1440
Synonyms: autosomal dominant striatonigral degeneration; Azorean ataxia; Azorean disease; Azorean Neurologic Disease; Joseph Azorean Disease; Joseph Disease
Parent terms: is a autosomal dominant cerebellar ataxia
